Curated Gene Ontology annotations of one organism
Evidence codes: EXP inferred from experiment

geranylgeranyl diphosphate synthase activity (molecular function, GO:0004311)
- AbVS (Variediene synthase): enables, EXP PMID:31476106

Organism: Aspergillus brasiliensis CBS 101740
